Organism: Homo sapiens
Source: ChEA3, GTEx co-expression library
Content: the 300 genes whose expression follows the factor's most closely across GTEx samples

Co-expressed genes (300):
TTC14, DDX17, CCDC191, EOLA2-DT, EOLA1-DT, DMTF1, SRSF5, ZRANB2, POGZ, ZNF135, POLI, WDR6, EFHC1, INTU, ZNF10, AFAP1L2, RHPN1, BLTP1, AHSA2P, ZNF83, WDR86, MSANTD2, ZNF518A, PAN2, ZNF76,
ZNF226, LUC7L, CIRBP, ARMCX2, PNISR, CPSF7, RMST, ARMCX4, EPM2AIP1, THUMPD3-AS1, TMED4, MBD6, ZNF334, LENG8, PCED1A, IFT140, CCDC30, CFAP91, PI4KB, RBM5, NKTR, WDR19, CELF6, LINC01586, CDRT4,
RBM39, RING1, PSMA3-AS1, CPLANE1, PRPF3, BBS9, ZNF638, SENP6, LCN12, PHC1, TIA1, PLEKHG4B, GOLGA8B, SH2B1, ZNF780B, TDRP, SUPT7L, RNPC3, ZNF606, RGL3, MAGED2, MAN2C1, PLA2G6, TMEM8B, LINC00896,
ZNF559, CARF, CRYGN, POFUT2, CDK5RAP3, STX16, SLC25A27, FSIP2-AS1, RSRP1, RIC3, PLXNA3, PATZ1, AGO3, PRTG, NPHP3, TMEM50B, TCTN1, ING5, ZNF512, MPPED2, MZF1, SLC25A29, INTS3, CHD6, RAB36,
EPOR, LZTR1, SPEF2, MAMDC2-AS1, ATN1, HEMK1, SLC26A7, LUC7L2, CEP290, ZDHHC8, SMPD4, GATAD1, LTBP3, PAPLN, GOLGA8M, MALAT1, MRNIP, ZMIZ2, WBP1, SDC2, PAX8, ZNF514, STPG2, LINC01571, ZNF471,
KLF3-AS1, RBM25, RUSF1, WDR59, RXRB, EXOC7, CCDC57, PNN, COG7, WDR73, ENOSF1, DNAAF4, BBS1, GNAS, OTOS, APBB3, SLC26A4, USP40, TOMM22, AHI1-DT, ZSCAN18, IFT172, VPS13C, CREBZF, TMEM147-AS1,
MLH3, CCDC24, TTLL3, LRRC37A3, ZNF251, TSHR, TMEM234, CCNL2, CFAP70, ZNF875, NRBP2, TG, RAB11B, CFAP44, ZNF862, OSGEP, P4HTM, IYD, SREK1, TTC8, MATN2, COL23A1, ZNF804B, N4BP2L2, CLK1,
KLHL14, PTPN23, SDCCAG8, ZNF667, RCBTB1, FUBP1, SENP7, ACP6, SMARCC2, SRSF6, SRSF11, MIR3907, TUBGCP6, CUL7, ZNF182, PAXBP1-AS1, NKX2-1, ARFGAP1, SH3BP5-AS1, U2SURP, DDX5, TRIM52, TP53BP1, GLT8D1, CLN5,
TSC2, NKX2-1-AS1, GFOD3P, EMC10, CDK9, NTN5, BBS4, TCTN2, HDAC6, MTCH1, SNAP29, GOLGA8A, CEP95, EXD3, PLEKHH1, SALL4, SLC5A8, WDR27, RABL2B, THOC1, CCDC66, ARGLU1, METTL3, WDR35, RBM19,
ZNF580, OFD1, PLXNB1, HNRNPA3, CLK2, ZNF585B, ZSCAN30, KLHDC1, ZNF594, NXF1, SLC26A11, DZANK1, NHLRC3, ZNF140, WSB1, GPR173, POLE3, IVD, TNRC6A, HNRNPH3, LINC02021, IFT80, PBX4, ZNF23, HOOK3,
ZNF177, PHF21B, USP20, VWDE, PIGQ, PARP6, SLC4A5, KATNIP, PDE8B, C16orf89, LINC00665, MTERF4, ITFG2, HEMK2, SPG7, QTRT1, ZNF528, ZNF793, PABPC1L, SNRNP70, OBSL1, KCNQ1OT1, AKT2, CEP126, KHDC4,
DMAP1, INPP5J, ZNF512B, CPQ, TARDBP, TRO, HNRNPDL, ZFP62, ZNF767P, ZNF37BP, PAXBP1, PILRB, CDK10, ZBED8, MTA1, DRC11, PKHD1L1, ANKRD10, MELTF-AS1, ZFP14, IGSF1, MRPS25, RBM26, ZBED5, CHKB

Transcription factor: ZMAT1 (zinc finger matrin-type 1)
